# negative regulation of viral life cycle

Organism: Canis lupus familiaris
Source: Gene Ontology annotations
Aspect: biological process
Evidence codes: IEA electronic annotation

Any process that stops, prevents or reduces the frequency, rate or extent of viral life cycle.

Genes annotated directly (2):
- HMOX1 (heme oxygenase 1): involved in, IEA
- HMOX2 (heme oxygenase 2): involved in, IEA

Identifier: GO:1903901
Synonyms: down regulation of viral life cycle; down-regulation of viral life cycle; downregulation of viral life cycle
Parent terms: is a negative regulation of viral process; is a regulation of viral life cycle
Regulates: negatively regulates viral life cycle
